Organism: Homo sapiens
Source: Harmonizome dataset Rummagene Transcription Factor Associations 2026
Set type: transcription factor
Association: gene-transcription factor associations from automated text-mining of biomedical literature
Measurement: association by text-mining

Genes (13):
TMEM175, ARHGAP27, GOLPH3L, ID1, CFLAR, CASP10, ANXA9, PLEKHM1, PLCL1, DEF6, CERS2, RPL10A, XKR6

Gene set: PMC12648307-JCMM-29-e70930-s001.xlsx-Table-S13-MR_T1D-Unnamed_3_NR3C2
Study: PMC12648307
